acid-thiol ligase activity
Canis lupus familiaris, Gene Ontology annotations

Catalysis of the joining of an acid and a thiol via a carbon-sulfur bond, with the concomitant hydrolysis of the diphosphate bond in ATP or a similar triphosphate.

Identifier: GO:0016878
Parent terms: is a ligase activity, forming carbon-sulfur bonds
Child terms with annotated genes: fatty acid ligase activity (24); CoA-ligase activity (27)
Aspect: molecular function
Evidence codes: IEA electronic annotation

Genes annotated directly (1):
- SUCLG1 (succinate-CoA ligase GDP/ADP-forming subunit alpha): contributes to, IEA

Further genes annotated to more specific terms (26):
- ACSBG1 (acyl-CoA synthetase bubblegum family member 1)
- ACSBG2 (acyl-CoA synthetase bubblegum family member 2)
- ACSBG3 (acyl-CoA synthetase bubblegum family member 3)
- ACSF2 (acyl-CoA synthetase family member 2)
- ACSF3 (acyl-CoA synthetase family member 3)
- ACSL1 (acyl-CoA synthetase long chain family member 1)
- ACSL3 (acyl-CoA synthetase long chain family member 3)
- ACSL4 (acyl-CoA synthetase long chain family member 4)
- ACSL5 (acyl-CoA synthetase long chain family member 5)
- ACSL6 (acyl-CoA synthetase long chain family member 6)
- ACSM3 (acyl-CoA synthetase medium chain family member 3)
- ACSM5 (acyl-CoA synthetase medium chain family member 5)
- ACSS1 (acyl-CoA synthetase short chain family member 1)
- ACSS2 (acyl-CoA synthetase short chain family member 2)
- ACSS3 (acyl-CoA synthetase short chain family member 3)
- LOC119869267 (long-chain-fatty-acid--CoA ligase 3-like)
- LOC479821 (acyl-coenzyme A synthetase ACSM4, mitochondrial)
- LOC479822 (acyl-coenzyme A synthetase ACSM2A, mitochondrial)
- SLC27A1 (solute carrier family 27 member 1)
- SLC27A2 (solute carrier family 27 member 2)
- SLC27A3 (solute carrier family 27 member 3)
- SLC27A4 (solute carrier family 27 member 4)
- SLC27A5 (solute carrier family 27 member 5)
- SLC27A6 (solute carrier family 27 member 6)
- SUCLA2 (succinate-CoA ligase ADP-forming subunit beta)
- SUCLG2 (succinate-CoA ligase GDP-forming subunit beta)
